pha-4 (Defective pharyngeal development protein 4) (part 5 of 5)
Caenorhabditis elegans, TF2DNA, genes with a predicted binding site upstream

Predicted targets, continued:
inpp-5K, C26B2.5, B0513.4, dhs-12, hpo-31, M03F8.6, nmr-1, F55A12.6, ogdh-1, dhs-27, sri-77, dao-5, nep-19, dao-4, atp-5, C53D6.6, T22B2.3, nsun-4, srw-109, Y55F3C.10, fhip-1, nssp-29, srh-55, irg-4, dhs-17,
ZC84.1, dsh-2, Y38H6A.3, srz-78, H01M10.1, R04D3.2, Y71G12B.3, lev-10, syx-2, Y57G11C.43, C02B10.4, F36H12.10, eelo-2, srd-20, lpd-8, Y17G9A.3, Y44A6C.1, ins-1, sir-2.3, sqd-1, C33D3.4, srg-32, fbxa-203, apc-17, F46C8.3,
F26B1.8, pei-2, ztf-30, T14G12.6, cutl-26, daf-41, emb-5, C54F6.12, C24D10.9, K10C3.5, lst-1, piit-1, tsfm-1, fbxa-67, T10G3.8, K01A11.1, bath-33, fbxa-48, ceh-99, R10E8.8, ram-5, clec-147, serr-1, clh-4, R08F11.4,
srh-102, Y70C5B.2, hlh-31, ZK686.1, C23H3.2, vps-36, sol-1, zhp-3, F59E11.2, memi-2, F58H1.6, B0554.1, str-153, D1086.11, C06E7.4, R144.12, dpy-13, F59B2.8, H08M01.1, tag-72, Y45F10B.8, T24E12.11, Y47G6A.26, zhit-1, prmt-6,
osr-1, ztf-7, F48E8.8, ZC13.10, clec-150, M01G12.10, pek-1, R151.1, F17C11.1, drd-1, Y70G10A.3, cor-1, C52A11.5, ins-12, K04F1.8, W06A11.4, T08A9.13, Y38E10A.20, srw-144, F30A10.13, C08E3.13, hex-1, Y82E9BR.22, che-7, T26A5.2,
K09E3.4, F59B1.6, copg-1, ipla-2, pid-1, phy-2, let-19, srh-70, srt-45, C06C6.1, ZC8.6, dph-1, lin-52, nhr-221, F21A3.2, pdfr-1, srw-17, AC8.11, msp-49, C11H1.8, fbxa-143, F13H8.3, T26H5.4, K09C6.7, idpp-16,
math-32, acox-1.3, C31H2.14, Y82E9BR.18, odr-1, fbxa-169, hil-8, srh-49, appg-2, dmd-5, arrd-6, Y47G6A.3, bath-45, F33H12.7, srh-179, C40H1.9, clec-167, flp-17, nspd-8, let-49, syp-6, F56D6.14, gap-2, Y57A10A.29, C39F7.5,
C16C8.12, daz-1, C39B5.5, klp-15, F25H8.2, bcmo-1, obr-1, F55E10.1, aagr-3, srlf-27, irld-45, hlh-27, T05F1.11, gst-4, pptr-2, nmt-1, algn-8, F37H8.2, rpn-12, C25H3.17, T14E8.2, Y71G10AR.4, nfi-1, nssp-85, mus-81,
F22B3.7, mdt-6, W09C2.9, nhr-257, nssp-3, puf-6, T21E12.5, cdl-1, vps-11, ZK1240.2, syx-7, F53A2.3, F31B9.4, frm-5.2, sri-36, T18D3.9, mag-1, F22F7.7, F27D4.7, tcl-2, hum-10, srw-34, thn-3, coa-6, T12F5.2,
T28B8.4, Y56A3A.33, ant-1.2, B0025.5, col-129, lin-28, Y51H7BR.8, F47B7.5, K09D9.3, R03G8.3, Y17G7B.8, spp-12, scly-1, xpb-1, str-18, Y67D8C.9, dcap-1, nssp-19, ZK1290.7, T26H5.9, srh-21, M57.1, plc-3, col-47, nlp-20,
sap-140, C44H4.6, C38C3.8, F13A2.4, sre-33, F43H9.4, mak-2, msp-50, col-146, tmed-1, ztf-23, ZK994.1, clpr-4, D1007.8, nduf-6, suf-1, unc-1, F34D10.9, gpa-11, B0496.2, gly-19, pho-7, R05G6.4, Y54G2A.49, clec-231,
ccdc-55, C30G7.5, Y105E8B.11, Y102E9.6, Y102A11A.9, W05E10.5, Y26D4A.13, fbxb-52, csb-1, srw-87, F14B4.1, col-178, dmd-3, nhr-15, C28A5.2, F26F12.4, sucl-1, AH10.4, srx-12, K09D9.11, F34D6.1, Y75B8A.39, ctsa-1.1, mop-25.1, F22F1.2,
rab-19, plc-1, bag-1, Y34D9A.3, clec-124, T22F3.7, pas-2, C55C3.3, T20D4.3, tmed-4, srj-11, nspa-5, prmn-1, atg-9, thoc-3, egrh-3, dpy-2, F20G2.1, clec-174, pgp-13, clec-211, srg-7, nsph-1.2, Y69A2AR.16, R03H10.5,
K05C4.9, nap-1, cyk-3, F28B1.3, snai-1, W04G5.7, lam-2, icpp-55, str-211, fkh-8, pycr-1, fbxc-22, C34F6.7, B0361.9, clec-110, mtm-3, F36A2.11, rpl-3, snpc-4, srh-83, W09B7.2, R08E5.4, cut-3, F34H10.5, C06A5.8,
sra-31, cah-4, K07A1.17, fntb-1, Y50C1A.2, T09B9.1, F59C6.3, Y75B8A.18, math-39, srb-8, pqn-2, pals-31, gtnt-1, acr-3, M04C9.1, pen-2, dpt-1, nhr-188, Y105C5A.12, bgnt-1.5, F55G7.3, F22E5.21, pigm-1, asp-13, irld-40,
bath-24, srj-7, sri-60, Y67A10A.11, Y51H4A.21, K08H2.2, madf-5, fbxa-42, lron-10, F01G4.4, str-57, nol-9, Y48G1C.11, Y71H2B.5, gldi-4, arrd-9, hsp-16.41, F21A3.11, F58B4.7, srd-19, W02D7.4, txt-9, Y95B8A.4, alg-4, ZC15.3,
clec-186, Y73F8A.20, Y71F9AL.2, hmg-5, gfrp-1, C49A1.1, T25B2.2, F56D5.2, erp-44.1, rpb-2, ave-1, srbc-56, avr-14, lect-2, F52F12.8, suca-1, H40L08.1, F53C11.4, rba-1, Y32B12B.8, Y97E10AR.3, tag-234, ZK546.4, algn-1, pat-4,
F56H6.2, H12I13.2, 6R55.2, F14F9.6, Y15E3A.5, tbc-10, K08F4.5, sas-5, usp-48, fbxb-63, K05C4.3, C01G10.10, Y19D2B.1, gegf-1, acl-5, cyp-35B2, F20B6.5, mca-3, glrx-22, ZC477.2, chil-6, srh-62, mrpl-48, nhr-122, lgc-8,
Y80D3A.8, clp-8, pll-1, K11H12.6, fbxa-192, srh-184, col-130, drl-1, srx-89, F46G11.6, rbpl-1, K12B6.8, gpla-1, F47F2.3, alkb-1, cct-5, cutl-25, nstp-1, C08B6.2, nhr-176, nhr-201, C07H4.1, Y18H1A.11, lim-7, srlf-28,
nhr-9, phf-33, nlp-30, Y59H11AR.4, odr-3, T23F2.5, F15B9.8, hpo-6, F59A7.7, F39H12.3, H12D21.6, srh-222, sru-7, W10G11.2, str-113, tbc-16, C01G10.7, T05F1.2, C07B5.6, srbc-71, clec-219, fbxb-61, C32F10.4, W05H5.2, B0212.3,
dbd-17, sra-24, C52G5.3, glr-8, dyf-6, F49H6.17, nhr-2, Y119C1A.1, Y65A5A.24, fmi-1, srbc-75, cal-2, F36H9.5, Y22D7AR.12, F57B9.3, clc-10, Y54G2A.12, T23B12.5, F45D3.1, C08F11.10, nssp-44, C09E8.1, Y25C1A.8, R05H5.3, otub-1,
noca-1, C14F11.4, T26G10.9, F28H7.8, clec-42, T16A1.5, twk-2, C27C12.1, C53D6.7, mab-7, wshc-4, fbxa-223, tol-1, clec-142, rbm-42, ZC395.4, F54C9.9, gck-3, F44D12.8, H14E04.3, Y57G11C.1144, nspf-3, srj-16, fat-5, fbxc-30,
R148.7, F28H6.8, Y9C2UA.2, sri-39, frpr-7, Y4C6B.1, Y23B4A.1, wrt-10, fre-1, fut-4, Y43E12A.3, F54D5.4, tag-51, ify-1, Y6G8.6, ncs-6, him-14, ints-4, C47E12.14, ugt-20, rpn-8, C02F5.12, F19F10.8, D2096.10, sorf-1,
C09H10.5, tre-2, set-20, Y52B11A.8, maph-1.2, C24H12.8, tag-52, C34C6.2, F16B3.3, F02C12.2, hpo-25, Y43F8C.7, lurp-4, zhp-1, F47D12.7, srj-22, C50H2.4, rnp-7, fbxa-47, C03E10.1, Y19D10A.4, enu-3.6, K01A2.10, srlf-2, srh-113,
Y105C5A.1273, josd-1, C05E4.15, srh-61, ZK287.4, idpc-2, sdz-38, abi-1, C03B1.14, Y19D10A.11, T12A7.9, his-31, pfn-3, C16D6.1, Y105E8A.21, F53F4.7, smp-1, syx-4, asp-3, acr-7, str-3, F22G12.4, R05G6.11, ZC443.2, srh-244,
srj-49, unc-69, cln-3.3, bath-27, mls-2, algn-3, T12B5.15, ncs-1, ttr-42, str-265, algn-2, W04B5.3, C18A11.3, ints-9, vglu-2, T16G12.6, srh-194, flp-1, srw-1, T26E4.10, Y40H7A.11, nhr-180, lag-1, C26D10.6, C29A12.22,
fbxa-97, nlp-14, C04E12.10, srbc-40, unc-47, smd-1, srx-36, mai-1, glna-2, str-198, B0432.8, ZK666.8, anmt-2, C14C6.5, thn-2, srd-33, nhr-215, slfl-3, fbxa-218, twk-35, F19F10.11, sos-1, rpl-23A.1, cwf-19L2, W03G9.5,
C24H12.10, sru-37, nid-1, mct-4, cky-1, B0524.6, C33D3.3, cpi-1, C50H11.13, srd-15, W06F12.3, ceh-2, C34B2.11, F07G6.9, ctns-1, F14E5.2, Y32G9A.10, bgal-2, fbxc-9, athp-2, eif-2gamma, lgc-9, B0403.3, F41E7.9, lias-1,
K04A8.3, fbxa-38, F46A8.6, unc-98, gtl-1, str-85, C25E10.5, C46G7.5, srx-65, sre-21, F46F2.5, gtf-2E2, T19C3.6, R04A9.3, F49C5.10, F46B3.14, AC8.4, cnp-2, ech-6, zipt-2.3, sma-5, pef-1, kin-2, F48C1.6, eak-6,
fil-1, F23F12.3, Y43F8C.16, ubxn-6, ZK39.10, mcrs-1, C06C3.9, srbc-10, D1081.6, math-30, F47E1.17, T01G5.7, B0507.3, srsx-21, T11G6.4, kbp-2, ZC132.8, C45B11.2, C05B5.11, F55A11.11, Y48A6C.6, mxl-3, C05D11.1, K07E12.2, nhr-73,
Y39G10AR.32, srh-41, Y67D8C.1, sre-22, F49C5.5, his-65, sfxn-1.1, M05D6.3, pas-3, T01C1.4, sre-23, klc-2, pst-1, fipr-2, clec-32, srw-75, srg-56, Y66D12A.1, Y50E8A.2, skr-20, T22C1.1, srsx-16, Y9C9A.13, scl-20, sgo-1,
slfl-5, str-261, Y47G6A.25, lron-7, F56D3.1, sru-29, 21ur-13999, F25H9.2, F54D5.23, scpl-4, pals-37, ZK228.3, ttr-19, F20E11.7, F46C5.7, ZK218.4, mig-21, F40G9.15, nhr-223, C52E4.12, vhp-1, K08C9.7, T19D7.5, F41D3.8, pqbp-1.2,
nas-20, szy-5, grl-14, C27B7.7, vps-15, mlc-6, exc-13, arrd-18, algn-13, egc-2, kin-34, F38H4.16, F36D1.4, Y92H12A.3, C25F9.13, R144.3, F21C10.13, F07G6.5, F13H10.5, pqn-48, fkh-10, fipr-5, abhd-11.2, dhs-5, F42A9.3,
Y75B7B.1, ccch-1, nlp-5, C37A2.8, C06C3.7, srw-111, scvp-1, srdf-2.1, W06H8.2, eif-2beta, ZK470.4, oac-43, srbc-34, his-70, dhs-14, F41C6.4, ZK669.5, dlgr-1, ins-18, msrp-2, spe-18, ndua-7, vap-2, fbxa-52, F56F4.8,
C24A11.1, F52H2.3, Y42H9B.3, C07A9.5, Y62H9A.10, tmem-131, mpdu-1, rpn-2, cpsf-4, gtnt-50, C17E7.12, ugt-19, Y32H12A.7, AC3.12, crb-1, F32H2.12, ogr-2, M02D8.3, fbxa-159, end-3, clc-32, T10F2.5, nol-56, W03C9.5, col-41,
spn-4, taf-6.1, F55C9.15, T20D4.19, oac-48, C06E8.5, mtd-1, F32D8.4, Y49E10.25, F38H4.6, ZK353.4, srx-129, C16C4.17, F26A1.3, T08D10.3, T28A8.3, F27D9.3, tac-1, T28B11.1, Y75B8A.13, hsp-17, clec-84, unc-103, otub-2, col-69,
C49C3.11, T01H3.2, lon-2, srh-10, eif-2A, xpc-1, R12C12.9, F14E5.8, hlh-16, ZK813.2, F07F6.2, F29F11.20, ZK1290.10, F58G11.4, C15C7.6, trk-1, srh-34, C14C11.7, pbs-6, slc-25A26, nhr-229, T19C9.8, dhs-1, W05H7.1, F40G12.9,
acp-1, tre-4, C11G10.1, Y51A2B.6, C53B7.2, ceh-85, Y71A12B.10, Y92H12BL.1, C56A3.5, cyp-14A2, ent-6, srw-16, C35D10.12, ugt-59, ppat-1, srz-44, apa-2, T23G5.2, nubp-1, F36G3.1, R07C12.2, pdi-6, srh-190, lgc-31, F19C6.5,
Y37E11AL.9, pab-2, B0207.6, mfsd-13.1, famh-161, srw-4, srd-21, nimk-1, met-1, Y46H3D.1, fzr-1, F57G4.10, ceh-1, ergi-1, ras-2, ztf-8, sru-31, sru-12, dyf-18, K02D10.1, K01B6.4, dpf-7, srt-74, pdxk-1, nfs-1,
F25H5.8, luc-7L3, spg-20, srx-14, chaf-2, rnf-5, sta-1, Y23H5B.8, C45G9.11, fbxa-216, F13B6.2, sax-1, cof-2, pgm-3, srm-5, amdh-1, T06G6.5, del-3, Y64G10A.1, hpo-35, nhr-249, puf-4, sru-4, R05G6.5, F40H6.2,
F36D1.6, pap-3, R02D5.3, nas-12, mrpl-40, K09F5.4, Y45F10D.15, lido-5, F16B12.6, eps-8, F15B10.3, nhr-38, T08G5.9, irg-1, str-256, fbxa-185, nssp-75, C42D4.13, T17H7.7, F09F9.1, oac-41, tub-1, tftc-5, F23F1.2, Y40C7B.1,
mtp-18, xxxp-1, F10E7.2, rpb-5, str-166, atfs-1, F48G7.5, F49E8.6, npr-27, srsx-35, C50D2.6, dhs-24, farl-11, yif-1, K07F5.14, C39B10.4, rhr-2, Y38H6C.13, slc-36.5, C45B2.2, F38B6.6, lys-3, Y47G6A.32, ins-35, arrd-16,
C15C8.6, com-1, bed-2, pcp-1, ncs-5, F41F3.1, C26C6.10, btb-9, T28B8.3, srsx-15, H05L14.1, comt-2, nhr-143, srd-44, glam-5, srj-25, F44E7.3, clec-263, col-39, fbxc-33, pgp-6, M04C3.1, str-246, T05E12.3, B0280.7,
duox-2, C31H1.7, T11F8.2, F49C5.11, C49H3.3, lon-3, bus-6, K09H11.6, C17E7.4, C17B7.8, arrd-25, Y34B4A.4, F58A3.4, M110.9, sid-1, Y79H2A.4, W02B12.16, nssp-51, srbc-68, nhl-2, F13H8.8, rsp-4, ZK1320.3, rga-3, arp-1,
C48B4.3, T27A8.7, Y102A5C.27, C18H7.7, Y47H10A.2, F26A1.6, asps-1, F47B8.3, dhs-13, trcs-2, ift-139, clc-19, cid-1, R08B4.3, del-2, fbxa-153, R05H10.3, isw-1, acr-10, ced-3, F23B2.7, F37C12.14, F26A3.5, fbxa-166, msd-1,
srh-268, Y38A10A.7, endu-1, chil-14, gln-1, znf-622, srsy-2, C10C5.5, C11E4.7, F59E12.6, npr-42, Y54G2A.16, M04B2.7, gpx-4, F43C11.7, Y37E11AM.3, Y11D7A.19, Y6G8.14, sri-32, srbc-32, T23C6.4, cogc-4, F48C1.5, lsl-1, srh-178,
slc-17.9, C34B2.3, pis-1, tir-1, kup-1, cest-8, csk-1, Y32H12A.1, smz-1, srd-36, F19C7.2, crn-3, pdtf-1, F45C12.9, ech-1.2, srlf-18, srz-37, F14F7.7, R12B2.6, nhr-109, K04G2.10, cest-6, drag-1, mrpl-12, glh-2,
D2096.6, F14D2.7, R166.3, C31E10.6, cdc-37, F53G12.11, bus-5, C17B7.14, grd-3, dnpp-1, C45E5.1, srh-228, C45E5.3, C05D11.5, skpt-1, R04E5.7, Y47G6A.14, F07F6.1, Y55F3BR.11, tkr-1, cyp-13B2, M176.5, F57A8.6, VB0395L.1, Y39A1A.18,
nsy-7, rip-1, C05D12.4, srw-35, bath-9, B0464.9, clec-37, ZK669.2, F13E9.16, F47E1.5, nars-1, Y38E10A.3, srh-69, nrd-1, R07G3.8, T25B6.6, arrd-14, C01G10.14, sumv-1, F23F12.12, pgp-3, C42D8.9, his-25, vps-35, srbc-57,
math-33, Y87G2A.1, chil-25, mtk-1, sri-43, nse-4, T04B8.1, B0511.17, Y37E11AL.1, Y59A8B.12, dyf-1, dpm-3, gei-13, viro-2, F37B12.3, nhr-35, F36D4.1, rig-6, tag-266, aps-3, C36B1.6, dnj-22, rbc-1, nhr-127, nhr-80,
F54H12.2, mig-6, kin-24, unc-105, F26F4.5, npp-10, nhr-235, Y18H1A.9, Y53C12A.3, C36C5.14, F26A10.2, nssp-73, ttr-54, lido-3, Y26D4A.21, cest-28, Y39E4A.1, Y47D9A.5, rabi-1, hda-5, nhr-147, T09B4.2, cpg-7, tag-322, Y73C8C.3,
sdz-9, C46H11.1, C52E2.3, K09E4.4, clec-97, gid-8, F14H3.14, C47B2.2, F37B4.10, cutl-19, sek-6, K07E3.2, F47G3.4, fbxa-83, C16B8.2, nol-53, str-92, rfc-1, npp-16, F43G6.8, M117.4, ZK909.7, lys-5, K07F5.7, K06G5.3,
agt-2, lron-11, fbxa-172, irld-32, F28H1.1, cutl-21, K10G4.3, flp-33, B0495.7, F59C12.3, F59D6.1, nhr-126, scrm-8, aat-4, srxa-10, slc-17.1, Y17G9B.4, taf-4, C14B1.3, gtnt-41, try-8, Y70C5A.2, rps-7, txl-1, F56A11.5,
npr-43, rei-2, cubn-1, ZC84.6, B0403.5, ZC434.8, B0432.9, vha-14, ehn-3, Y46D2A.2, fbxb-102, gpi-1, R05D3.5, R12A1.3, K10F12.6, sra-39, phy-4, fbxb-80, F53G12.9, fasn-1, D1081.4, fbxa-178, C25F6.6, col-152, C51E3.10,
srab-17, rnr-1, C35D10.10, Y48C3A.1, cest-2.2, F28G4.2, mmab-1, F52E1.5, F26F12.2, eftu-2, pars-1, F21D12.3, mrps-31, C17E4.11, fndc-1, mrt-2, ztf-11, ttr-24, K01A6.7, ZK858.2, B0285.6, ttr-58, R102.6, usp-5, C13A10.1,
R05D3.9, str-196, Y65B4BR.1, nobh-1, T26E4.18, col-64, C10H11.7, clec-206, col-181, F49C12.15, argk-1, srv-8, T05C1.1, tbb-2, Y37B11A.3, T04A11.4, T22F3.11, C10A4.2, Y51H7BR.7, F27D9.4, F36H9.2, inx-10, spin-3, C17H12.6, msra-1,
F55G7.4, wdr-31, nhr-150, gsp-1, qars-1, lys-2, Y57G11C.31, srh-208, F57B1.6, pho-13, W10C8.5, grl-18, fpn-1.2, mei-1, F52B5.7, C29F3.7, sbds-1, npax-3, C01G8.1, mab-5, Y66D12A.10, gop-3, F28B12.6, R13A5.15, srh-172,
lido-1, C45H4.14, ZC155.2, sld-5, str-138, Y11D7A.10, twk-4, famh-136, adh-5, Y40H7A.4, T20D4.4, C18D4.8, M05D6.5, M153.5, dpy-10, Y71G12B.10, acly-2, Y106G6A.4, emc-3, sre-31, F25E5.8, gnrr-7, ula-1, acox-1.1, Y54G2A.42,
C30G7.3, T28C12.6, Y38C1AA.1, ZK666.2, mltn-6, C33F10.12, K09D9.12, tram-1, D1046.16, srw-123, F19B2.7, dpy-14, med-1, C47F8.1, C24H12.12, taf-6.2, Y47D3A.13, pdcd-2, T10E9.5, tsct-2, math-45, C17F4.2, T06C12.14, pafo-1, adsl-1,
F49C12.12, srt-67, asp-8, F27B3.6, aakg-1, F37C4.6, aatf-1, srx-46, cpx-1, Y106G6H.9, F35E8.1, M153.3, C32D5.7, nola-3, F44E2.8, H11E01.3, col-150, C47D12.5, F02H6.6, F59A3.10, pigs-1, tin-44, M28.8, srr-10, ceh-22,
F28B12.1, nssp-17, npp-4, F16B4.6, Y76G2A.2, F19B6.1, nhr-56, sulp-3, Y53F4B.19, K08B4.7, Y75B12B.1, gcy-20, srh-269, ckb-1, lron-9, F10D11.3, npr-29, tif-1A, oops-1, best-5, zig-11, gei-3, nspb-3, srh-187, C01B4.7,
tank-1, let-754, dnj-9, F08C6.5, mig-39, Y49A3A.4, C55A1.9, F21F3.4, sulp-5, nol-14, acbp-5, F35B3.1, ilkp-1, F28D9.4, seb-3, Y71A12B.24, eat-2, F08A8.5, lipl-6, tag-343, K06A9.2, Y43F8C.9, xol-1, hint-1, srab-10,
F13D12.5, ceh-43, E04F6.9, K10C9.1, Y45F10D.14, gcl-1, fipr-21, C05B5.17, mnp-1, F36D1.10, F35E2.5, math-31, C47F8.6, C54C6.4, rbx-2, Y73F8A.23, irld-38, cit-1.2, EEED8.12, itx-1, pssy-1, F27B3.5, lev-1, mpst-4, bca-2,
str-28, sph-1, F12A10.1, mth-1, T12A7.10, F22H10.3, olrn-1, atp-4, bath-43, ensh-1, chtl-1, F58G1.8, F30F8.1, F56D6.11, nhr-208, W04C9.2, old-1, col-159, srx-28, cir-1, W02B8.1, F58H1.2, exc-4, vep-1, rrp-1,
C31H5.6, W02B12.1, R04D3.4, clc-8, sel-1, pqn-31, msp-77, mct-5, C44C10.11, rict-1, nte-1, pkn-1, M04C9.3, rpl-10a, T19D12.10, dnc-3, grld-1, bus-1, C15C7.4, F02A9.7, ugt-40, 21ur-2108, Y17G9A.2, K03B4.6, bgnt-1.6,
tyms-1, C10G8.4, W06G6.17, pgk-1, let-607, stc-1, ent-5, H03G16.1, daf-31, mdt-20, T26A8.3, sre-9, F33H12.1, icl-1, tag-229, best-26, btb-21, F52G3.1, C15H11.11, rpl-35A, kin-30, ttb-1, F40H3.3, nhr-149, C35A5.3,
F14H3.5, T25B6.3, F31E8.1, K01D12.5, H41C03.1, nssp-62, gap-1, ZC239.4, marb-1, mrps-25, msp-59, etfr-1, hil-6, prx-6, dhs-9, R09E10.5, memo-1, hcp-3, Y45F3A.9, Y34F4.3, K07G6.1, lntl-1, nhr-111, Y53C12A.7, cest-7,
F57C12.2, nspa-4, R07G3.7, csn-5, srsx-5, Y53C12A.6, F31A3.3, dhs-15, wago-11, ZK632.10, atp-1, dach-1, let-355, kcmf-1, C27F2.10, gspd-1, abf-4, dhs-20, srw-7, snf-7, rab-39, gmap-3, srz-96, ampd-1, F31D4.8,
T27C5.10, rbmx-2, srz-102, T25B6.4, pals-16, Y82E9BL.5, hadb-1, F45E1.1, ZK721.4, F55F10.1, ptr-22, acl-13, Y92H12BR.3, F55B11.2, B0563.1, his-5, spp-21, Y46G5A.8, npr-28, scrm-7, hot-5, btb-4, kin-4, mob-3, act-3,
C05D9.4, hda-6, Y73B6A.2, cey-4, ztf-25, clec-224, C53A5.11, srlf-26, F28B3.6, F47B10.5, R10E8.1, snu-23, vet-2, F47B3.4, Y71F9B.1, srbc-21, rga-2, Y47H9C.8, Y47D3A.14, lrk-1, sut-1, msp-81, C47A4.3, dpy-6, egl-43,
Y116A8C.37, F58E6.5, F33E2.10, col-85, B0546.3, thum-3, F08G2.5, mrpl-38, K11H12.3, F26E4.7, T28F3.9, C08E8.1, F52B11.5, T08B2.15, dhs-6, C05C10.7, Y105C5A.508, Y71F9AL.10, aco-2, C05C8.1, C53B7.3, mut-7, cka-2, sri-1, tnt-4,
nra-4, npr-20, Y106G6D.4, mec-9, F41H10.9, F46C3.6, F54H12.8, srz-79, F32A5.8, gcy-31, C07A9.9, C08G5.1, ckr-1, Y46G5A.23, F47B10.3, F09E10.5, irld-26, T12A2.3, ddx-10, dvc-1, F39G3.3, rpt-4, F43G6.4, Y97E10AL.1, asic-2,
srh-181, clec-161, fdgt-1, F13G3.10, rheb-1, glam-4, Y61A9LA.12, clec-166, C48D1.1, C50E3.12, C05C10.8, tba-2, ttx-7, srw-65, F49D11.10, Y41C4A.12, unc-101, otpl-3, nhr-7, Y87G2A.2, dhs-26, vps-13A, F11E6.10, eif-2D, Y60A3A.19,
glt-4, pho-5, T08G11.2, ncx-2, dhhc-3, pbo-1, F14B8.4, scrm-5, R07A4.3, prp-18, T07E3.4, Y39A3CR.5, W09G12.7, C06A12.8, C01B7.7, D2092.4, cnt-1, ubc-1, C07A12.18, srh-130, math-22, C09G9.3, clec-62, srg-14, T01C4.8,
F45E4.18, fbxa-215, T10D4.15, F46G10.4, hst-6, K02D10.4, B0304.2, wdr-5.3, ceh-39, gst-20, fbxa-94, ZK262.2, clec-19, K08H10.6, nhr-108, mog-7, C30F2.2, Y75B12A.2, F31D4.2, del-4, Y43F8C.15, srx-9, tag-96, Y54E10BR.2, T08G5.2,
pqn-27, lec-10, uad-2, sgcb-1, pcdr-1, npr-35, B0563.7, Y73B6BL.23, F09G8.7, asp-7, hgap-1, hum-4, F18E2.15, Y76B12C.6, F02D10.3, ssu-2, wrb-1, ceh-14, cpr-8, mbtr-1, F13B9.2, W09B7.3, Y116A8C.3, R08A2.2, med-2,
isy-1, C46E10.1, F26D10.13, Y39D8A.1, F17A9.4, Y71G12B.32, T20D4.8, pugs-5, ska-1, K08C9.5, R10E4.11, nspb-4, K06C4.7, epg-2, K10B4.3, ctf-4, F45D11.15, ZK1010.8, str-79, nstp-7, Y11D7A.7, ZK896.5, srxa-19, srh-147, C05G5.3,
CD4.8, C05C10.3, C04F12.7, gmd-2, R07E5.11, rad-54.L, AC8.12, smut-1, vsra-1, F15B9.10, F10D2.12, JC8.7, fbxa-194, F08F8.6, F47E1.1, Y46G5A.20, lim-9, F36H12.14, nxt-1, C04F1.1, F36H5.13, fbxa-95, oac-60, btb-1, T22E5.6,
T04G9.6, C45H4.13, nhr-45, golg-5, T08G3.13, kvs-2, srh-2, nac-2, ccep-135, nhr-41, R193.2, Y71F9B.15, srd-28, hus-1, vit-6, vha-8, trpp-4, enu-3.4, T13F3.6, unc-78, K08D10.10, T14B4.9, gpr-158, C16C10.13, Y71F9B.2,
delm-2, cpn-2, egas-4, Y4C6B.3, dhs-4, trpa-2, rom-3, Y54G2A.40, ZK678.3, snf-6, cids-2, C12D8.9, lbp-4, rcq-5, nprl-3, F35E12.2, srdf-3, dhc-4, F57F5.3, M01B2.12, ces-2, T20B12.7, srt-8, Y102F5A.1, T25B9.12,
clec-1, Y105C5B.18, C49C3.8, C49C3.21, bath-25, stg-1, nhr-197, sna-1, R102.11, Y51H4A.1, set-30, mcm-6, W04C9.5, nspg-8, scav-5, str-41, Y113G7B.12, srg-57, lonp-1, rme-8, gst-7, F23H12.3, fipr-6, T08G5.3, Y54G2A.32,
srsx-33, ctg-1, mcm-4, W05F2.8, ckr-2, gtnt-34, K07A1.5, cnc-7, twk-49, Y59A8B.26, cpg-3, srz-42, rcs-1, ora-1, btb-20, rig-5, Y57G11C.5, osp-1, F26G1.11, F10G2.2, Y54G2A.18, cgt-1, atln-1, gpd-1, gyg-2,
col-183, R10E11.5, arrd-11, T05A8.2, ZK993.2, ssr-2, pgp-9, Y47H10A.3, T07A9.12, moc-2, F22B8.7, stn-2, srh-282, phkb-1, srw-138, pfkb-1.2, sru-13, nlp-119, sra-38, paxt-1, cest-2.1, VY10G11R.1, W08F4.10, ZK863.8, C27C12.4,
ZK354.2, gcsh-2, rps-12, Y57G7A.6, K04G11.1, T05C3.2, F17C11.6, C35B1.2, abu-1, srw-33, jnk-1, heri-1, blos-7, F42C5.3, K06H7.2, C38D9.13, crn-7, nssp-28, gst-19, plx-2, nlp-60, frk-1, Y67D8B.2, ZK1307.2, T23B5.3,
ccz-1, pkd-2, clec-34, spv-1, F46B3.15, ntr-1, R06B10.7, M01E11.1, hpo-30, M142.8, fbxb-35, famk-1, C07A9.12, W09C2.7, F19C6.2, let-756, F44F1.6, srlf-37, slc-17.8, ceh-58, C55B7.3, T28F2.2, zip-2, nlp-101, clec-65,
vha-9, R11D1.7, fbxa-182, daf-16, spr-3, R11G11.3, F41C3.11, M106.2, F11C7.6, pgrn-1, F36H12.9, srz-11, C08F8.2, C18A11.1, T25F10.1, mbf-1, cylc-2, B0281.4, B0228.9, scpl-1, pfd-1, F26F2.4, nssp-49, afd-1, ppgn-1,
M05D6.1, clec-230, cest-24, K07B1.4, rpb-10, Y39A3B.7, 21ur-181, srh-92, Y37A1A.3, col-89, C53A5.13, K09H9.5, C55C3.2, pqn-15, cyp-33C2, sec-62, col-185, cest-5.2, C09D4.2, clec-10, nssp-46, hpx-2, Y43D4A.5, clp-7, F27D4.4,
let-767, pot-1, ZK1240.11, C26B9.5, spig-6, C03B8.2, C25A1.15, B0280.17, ZK512.4, sek-1, Y27F2A.6, sre-12, T25B2.3, F18A12.7, F48A11.4, K10B3.5, fipr-7, F43C11.1, T13H5.1, rsr-1, srh-214, C05C9.2, R08A2.1, fbxa-92, Y57E12B.1,
clec-175, C45G3.4, kcnl-3, ceh-41, aakg-5, fbxa-81, srbc-78, his-74, ubc-18, fbxa-29, aqp-1, nhr-59, str-16, T16H12.3, F44E5.2, bre-3, T03D3.5, W08E12.5, F15D4.4, oac-32, wdfy-2, Y54G2A.27, F41C6.2, pud-2.2, ttr-48,
nhr-226, ZC239.13, ppfr-2, ept-1, Y73F4A.1, K05F1.1, Y2H9A.6, gon-4, bath-38, C23H3.9, mrpl-37, abch-1, ipla-1, elof-1, sru-44, oac-36, Y108F1.1, ckc-1, appg-1, srxa-16, ZK1053.2, EGAP2.1, T23B12.6, srj-57, inx-1,
tag-18, bckd-1A, cku-70, copz-1, srj-18, F36A4.11, F47D2.11, cdf-1, mltn-7, F52H3.6, ptd-2, T26A8.4, R05A10.1, srbc-13, ttll-4, srh-174, clc-5, twk-16, Y48G10A.1, gtnt-31, pry-1, T07F12.1, fbxb-16, F48E3.9, ttx-1,
F16B12.4, sec-10, VY35H6BL.2, mdss-1, mig-23, srd-46, T02E1.7, Y27F2A.10, sre-43, C04E6.7, irld-11, edg-1, Y43F8B.1, bath-46, hsp-16.1, Y105C5B.23, cest-30, C12D5.9, W05H9.2, Y25C1A.7, fbxa-222, Y53F4B.36, C34D4.4, W03B1.3, acy-4,
nspb-9, dbd-10, srbc-54, K07A1.10, F52C6.13, nse-1, srh-23, memb-1, ifas-3, R01B10.2, cul-5, srsx-38, dylt-2, rmh-2, oac-52, srj-15, col-148, cyp-25A2, glb-5, srh-15, H42K12.3, Y102A11A.1, C25E10.11, lrch-1, E02D9.1,
cyp-33E1, R09F10.1, dtmk-1, mdh-2, F29B9.1, F32H2.11, C49G7.7, twk-23, ZC477.7, dhs-19, nhr-103, sri-65, cyp-13A12, fipr-9, fbxc-38, clec-6, srp-3, T23E1.2, gldi-7, rpl-4, ZK899.6, F29A7.4, pqn-70, taf-1, cnc-10,
C04A11.5, nyn-3, vps-53, hcp-4, cox-6B, Y32B12C.3, F53H8.3, oac-54, cul-1, C34F11.1, oig-4, C31E10.4, K08E7.8, his-57, T22B2.2, T05C3.6, twk-11, nhr-21, R12C12.8, Y19D2B.2, grl-5, fbxl-4, Y48A6B.3, pigx-1, lgc-51,
F21D5.6, hsp-12.2, str-119, C08F1.11, his-6, acn-1, M03C11.9, C16C8.11, Y57A10C.1, K07C5.3, nssp-42, ndub-11, srx-56, T03D8.6, srx-67, K08D8.5, tag-275, JC8.4, Y39G8B.1, Y106G6D.8, calm-1, T07D3.6, nssp-20, aak-1, C33H5.16,
ZK1225.4, nhr-214, C34F6.5, cgp-1, K10H10.4, hpo-18, F59B2.14, cutl-29, F38A5.8, glt-6, Y71G12B.25, C54D10.13, disl-2, oac-28, F21G4.1, Y49F6B.9, rps-24, Y44F5A.1, rcor-1, B0034.4, aptf-2, mpk-2, F49H12.7, fbxa-224, bud-13,
F32B5.7, D2005.6, F41B4.3, npp-21, rfc-4, F23A7.5, W03F9.2, dlst-1, srsx-34, F32H2.10, srh-248, hil-4, C09F12.2, H20J04.7, glb-18, F32H2.8, clc-14, pgp-2, Y42A5A.3, M03A8.3, hsf-2, Y44E3A.1, rfth-1, F26F4.12, F23F1.4,
nep-8, nekl-1, idpp-14, C51E3.9, clec-57, C25A1.1, T12D8.10, Y51A2D.21, C28D4.10, F33D4.4, T06C12.12, irg-7, src-1, T27E4.5, Y71G12B.2, srsx-7, egc-1, R08C7.12, Y55F3BR.2, fbxc-3, F11A5.13, C06E4.4, rpac-19, W03F9.11, hrpr-1,
sups-1, exos-2, srt-29, sdz-6, dao-6, lgc-28, nth-1, capa-1, F35H10.5, sec-31, col-118, str-111, hmp-1, Y43F8B.25, F16H6.10, F36D4.4, ugtp-1, Y38F1A.8, C18B10.6, flp-13, Y57A10A.14, ced-1, F43G6.17, Y42H9AR.2, Y57G11C.46,
C44C1.6, cepr-104.1, Y55F3BR.7, wee-1.3, srb-19, K05F1.8, fbf-1, B0303.16, gcc-2, srj-20, srg-9, F35E2.1, T19D12.5, sra-11, 21ur-13395, F48E3.2, twk-32, lipl-7, nhr-12, F49D11.4, F40G12.5, srh-284, C06A5.12
